Organism: Homo sapiens
Source: miEAA, HMDD precursor

microRNAs (62):
- hsa-mir-375
- hsa-mir-193a
- hsa-mir-4695
- hsa-mir-146a
- hsa-mir-576
- hsa-mir-1247
- hsa-mir-345
- hsa-mir-1185-1
- hsa-mir-892b
- hsa-mir-411
- hsa-mir-130b
- hsa-mir-141
- hsa-let-7i
- hsa-mir-106a
- hsa-mir-182
- hsa-mir-143
- hsa-mir-133b
- hsa-mir-146b
- hsa-mir-381
- hsa-mir-6124
- hsa-mir-205
- hsa-mir-100
- hsa-mir-489
- hsa-mir-3658
- hsa-mir-612
- hsa-let-7c
- hsa-mir-1343
- hsa-mir-29c
- hsa-mir-451a
- hsa-mir-217
- hsa-mir-455
- hsa-mir-135b
- hsa-mir-192
- hsa-mir-320a
- hsa-mir-99a
- hsa-mir-374b
- hsa-mir-6831
- hsa-mir-21
- hsa-mir-6724-1
- hsa-mir-300
- hsa-mir-429
- hsa-mir-204
- hsa-mir-221
- hsa-mir-106b
- hsa-mir-302b
- hsa-mir-139
- hsa-mir-3619
- hsa-mir-148a
- hsa-mir-125b-1
- hsa-mir-454
- hsa-mir-203a
- hsa-mir-223
- hsa-mir-4511
- hsa-mir-495
- hsa-mir-197
- hsa-mir-34c
- hsa-mir-145
- hsa-mir-3960
- hsa-mir-34a
- hsa-mir-187
- hsa-mir-96
- hsa-mir-374a

microRNA set: Carcinoma, Bladder
